Abruzzo-Erickson syndrome
Xenopus tropicalis, Alliance of Genome Resources disease annotations

A syndrome characterized by cleft palate, coloboma, hypospadias, deafness, short stature, and radial synostosis that has material basis in hemizygous mutation in the TBX22 gene on chromosome Xq21.1.

Identifier: DOID:0111826
Synonyms: ABERS; Charge-Like Syndrome, X-Linked; cleft palate-coloboma-deafness syndrome
Parent terms: is a X-linked monogenic disease; is a syndrome; is a Conductive Hearing Loss; is a Maxillofacial Abnormalities; is a Congenital Limb Deformities
Evidence codes: IEA electronic annotation

Associated genes (1):
- tbx22 (T-box 22): implicated via orthology, IEA based on TBX22 (Hsa)
